Organism: Homo sapiens
Source: Harmonizome dataset WikiPathways Pathways
Set type: pathway

Genes (32):
- DNMT3B (DNA methyltransferase 3 beta)
- AHCY (adenosylhomocysteinase)
- GCLM (glutamate-cysteine ligase modifier subunit)
- PSAT1 (phosphoserine aminotransferase 1)
- CTH (cystathionine gamma-lyase)
- MAT2B (methionine adenosyltransferase 2 non-catalytic beta subunit)
- MTHFD1 (methylenetetrahydrofolate dehydrogenase, cyclohydrolase and formyltetrahydrofolate synthetase 1)
- GSS (glutathione synthetase)
- SHMT1 (serine hydroxymethyltransferase 1)
- TYMS (thymidylate synthetase)
- MTHFD2L (methylenetetrahydrofolate dehydrogenase (NADP+ dependent) 2 like)
- MTR (5-methyltetrahydrofolate-homocysteine methyltransferase)
- GCLC (glutamate-cysteine ligase catalytic subunit)
- AMT (aminomethyltransferase)
- PSPH (phosphoserine phosphatase)
- BHMT (betaine--homocysteine S-methyltransferase)
- MAT1A (methionine adenosyltransferase 1A)
- MTHFD1L (methylenetetrahydrofolate dehydrogenase (NADP+ dependent) 1 like)
- DNMT3A (DNA methyltransferase 3 alpha)
- MAT2A (methionine adenosyltransferase 2A)
- DHFR (dihydrofolate reductase)
- DNMT3L (DNA methyltransferase 3 like)
- LOC100996643 (methylenetetrahydrofolate dehydrogenase (NADP+ dependent) 1 like pseudogene)
- CBS (cystathionine beta-synthase)
- AHCYL2 (adenosylhomocysteinase like 2)
- AHCYL1 (adenosylhomocysteinase like 1)
- MTHFR (methylenetetrahydrofolate reductase)
- PHGDH (phosphoglycerate dehydrogenase)
- DHFR2 (dihydrofolate reductase 2)
- MTHFD2 (methylenetetrahydrofolate dehydrogenase (NADP+ dependent) 2, methenyltetrahydrofolate cyclohydrolase)
- DNMT1 (DNA methyltransferase 1)
- SHMT2 (serine hydroxymethyltransferase 2)

Set: Trans-sulfuration and one carbon metabolism(Homo sapiens)
Link: http://www.wikipathways.org/instance/WP2525_r80205
